Organism: Homo sapiens
Source: miEAA, miRWalk Pathways mature

microRNAs (7):
hsa-miR-103a-3p, hsa-miR-10b-5p, hsa-miR-132-3p, hsa-miR-16-5p, hsa-miR-192-5p, hsa-miR-215-5p, hsa-miR-98-5p

microRNA set: hsa00300 Lysine biosynthesis
